GO0048863 stem cell differentiation
Homo sapiens, miEAA, miRWalk GO mature

microRNAs (52):
hsa-miR-17-5p hsa-miR-26b-5p hsa-miR-16-5p hsa-miR-335-5p hsa-miR-19b-3p hsa-miR-34c-5p hsa-miR-221-3p hsa-let-7d-5p hsa-miR-940 hsa-miR-93-5p hsa-miR-98-5p hsa-let-7c-5p hsa-let-7g hsa-miR-155-5p hsa-let-7e hsa-miR-92a-3p hsa-miR-222-3p hsa-miR-324-5p hsa-let-7b hsa-miR-10b-5p hsa-miR-218-5p hsa-miR-760 hsa-miR-877-3p hsa-miR-877-5p hsa-miR-130b-3p
hsa-miR-204-5p hsa-miR-196a-5p hsa-miR-181c-5p hsa-miR-26a-5p hsa-miR-24-3p hsa-miR-423-5p hsa-let-7c hsa-miR-1236-3p hsa-miR-370-3p hsa-miR-125b-5p hsa-miR-146b-5p hsa-miR-186-5p hsa-miR-615-3p hsa-let-7f-5p hsa-let-7g-5p hsa-miR-185-5p hsa-let-7a-5p hsa-let-7b-5p hsa-miR-499a-5p hsa-miR-31-5p hsa-miR-21-5p hsa-miR-34b-3p hsa-miR-744-5p hsa-miR-320a-3p hsa-miR-106b-5p
hsa-miR-34a-5p hsa-let-7e-5p
